Organism: Mus musculus
Source: singleCellBase
Tissue: Blood

Markers, PMID 31164147 (1):
Gp1bb

Markers, PMID 31574155 (1):
- Ppbp (pro-platelet basic protein)

Markers, PMID 29588278 (3):
Pf4, Gp1bb, Itga2b

Markers, PMID 32413320 (3):
Itga2b, Kit, Slamf1

Markers, PMID 33147438 (3):
- Vwf (Von Willebrand factor)
- Pf4 (platelet factor 4)
- Itga2b (integrin alpha 2b)

Cell type: Megakaryocytes, Blood
Subtypes: Megakaryocyte progenitors
Papers: Robust hematopoietic specification requires the ubiquitous Sp1 and Sp3 transcription factors | IKAP-Identifying K mAjor cell Population groups in single-cell RNA-sequencing analysis | A single cell hematopoietic landscape resolves eight lineage trajectories and defects in Kit mutant Mouse | An Engineered CRISPR-Cas9 Mouse Line for Simultaneous Readout of Lineage Histories and Gene Expression Profiles in Single Cells | Two Aldehyde Clearance Systems Are Essential to Prevent Lethal Formaldehyde Accumulation in Mouse and Humans
